GO term: phosphatidylinositol 3-kinase inhibitor activity
Species: Canis lupus familiaris
Database: Gene Ontology annotations
Description: Binds to and decreases the activity of a phosphatidylinositol 3-kinase (PI3K).
Identifier: GO:0141039
Parent terms: is a phosphatidylinositol 3-kinase regulator activity
Aspect: molecular function
Evidence codes: IEA electronic annotation

Genes annotated directly: enables, IEA (5):
- ATG14 (autophagy related 14)
- PIK3IP1 (phosphoinositide-3-kinase interacting protein 1)
- TRIM27 (tripartite motif containing 27)
- WDR81 (WD repeat domain 81)
- WDR91 (WD repeat domain 91)
